protein binding (part 57 of 61)
Homo sapiens, Gene Ontology annotations

Binding to a protein.

Identifier: GO:0005515
Synonyms: protein amino acid binding
Parent terms: is a binding
Child terms with annotated genes: SNARE binding (98); opsonin binding (21); complement binding (25); farnesylated protein binding (1); G-protein alpha-subunit binding (31); fibronectin binding (29); p53 binding (71); opsin binding (5); dystroglycan binding (12); signaling receptor binding (1356); calmodulin binding (123); lamin binding (17); profilin binding (12); beta-catenin binding (105); cytoskeletal protein binding (962); transcription factor binding (592); Wnt-protein binding (31); growth factor binding (128); enzyme binding (2112); protein domain specific binding (603); cytokine binding (142); clathrin binding (47); cyclin binding (32); hemoglobin binding (9); GTP-dependent protein binding (24); beta-2-microglobulin binding (11); kininogen binding (2); heat shock protein binding (133); translation initiation factor binding (33); G-protein beta-subunit binding (24); G-protein gamma-subunit binding (2); haptoglobin binding (2); ubiquitin-like protein binding (112); copper-dependent protein binding (2); GTPase activating protein binding (12); apolipoprotein binding (18); very-low-density lipoprotein particle binding (5); inhibin binding (4); nodal binding (6); co-receptor binding (13); histone binding (172); identical protein binding (2226); X11-like protein binding (1); ATP-dependent protein binding (7); SMC family protein binding (1); laminin binding (25); proteoglycan binding (40); angiostatin binding (4); phosphatidylinositol 3-kinase binding (27); insulin binding (5); insulin receptor substrate binding (13); transmembrane transporter binding (148); S100 protein binding (14); alpha-catenin binding (11); gamma-catenin binding (12); dynein light chain binding (9); dynein heavy chain binding (14); dynein intermediate chain binding (37); TRAIL binding (5); SMAD binding (79)
Aspect: molecular function
Further genes annotated only to more specific terms: 1014
Evidence codes: IDA direct assay; IMP mutant phenotype; IPI physical interaction; ISS sequence or structural similarity; TAS traceable author statement

Genes annotated directly, continued:
- C11orf65: enables, IPI with UniProtKB:B4DJ51 PMID:25416956; IPI with CALML3 PMID:25416956; IPI with UniProtKB:Q96HY3 PMID:25416956; IPI with CALM3 PMID:25416956; 7 more
- HGH1: enables, IPI with TTC4 PMID:25036637; IPI with TTC4 PMID:28514442; IPI with TTC4 PMID:33961781; IPI with TTC4 PMID:40205054
- MKRN2: enables, IPI with HTT PMID:17500595; IPI with UniProtKB:P0C6X7-PRO_0000037311 PMID:22046132; IPI with RACK1 PMID:25416956; IPI with UBE2D1 PMID:25416956; 12 more
- COL6A1: enables, IPI with COL9A1 PMID:33961781
- DEFB121: enables, IPI with SYNE4 PMID:25416956; IPI with CD40 PMID:32296183; IPI with GJA8 PMID:32296183; IPI with FAM209A PMID:32296183; 6 more
- PRR35: enables, IPI with FAM168B PMID:32296183; IPI with CYSRT1 PMID:32296183; IPI with N4BP3 PMID:32296183; IPI with CRX PMID:32296183; 68 more
- BAZ1A: enables, IPI with SMARCA5 (occurs in nucleus) PMID:10655480; IPI with SMARCA5 (occurs in nucleus) PMID:11980720; IPI with HTT PMID:17500595; IPI with NCOR1 PMID:17519354; 23 more
- LIMA1: enables, IPI with YWHAZ PMID:15161933; IPI with CDH1 PMID:18093941; IPI with CTNNA1 PMID:18093941; IPI with UniProtKB:O46385 PMID:20309963; 7 more
- PRICKLE1: enables, IPI with UniProtKB:Q8VIG1 PMID:14645515; IPI with UniProtKB:Q8VIG1-2 PMID:14645515; IPI with REST PMID:16417580; IPI with REST PMID:16442230; 9 more
- LYPD2: enables, IPI with POU4F2 PMID:32296183
- ADIPOR1: enables, IPI with ADIPOQ PMID:16622416; IPI with TLR4 PMID:29190778; IPI with TBXA2R PMID:32296183
- RPP21: enables, IPI with RPP40 PMID:15096576; IPI with RPP40 PMID:30454648; IPI with RPP40 PMID:33961781
- EXOSC8: enables, IPI with EXOSC5 (occurs in exosome (RNase complex)) PMID:12419256; IPI with EXOSC10 PMID:15231747; IPI with EXOSC5 (occurs in exosome (RNase complex)) PMID:15231747; IPI with EXOSC3 PMID:15231747; 78 more
- TREX1 (three prime repair exonuclease 1): enables, IPI with NME1 (occurs in nucleus) PMID:16818237; IPI with KRTAP10-7 PMID:25416956; IPI with KRTAP10-7 PMID:25910212; IPI with CYSRT1 PMID:32296183; 31 more
- TMEM71: enables, IPI with UniProtKB:A5PKU2 PMID:32296183; IPI with TCEA2 PMID:32296183; IPI with FAM3C PMID:32296183; IPI with YIPF6 PMID:32296183; 2 more
- ADORA1: enables, IPI with ADORA2A PMID:16481441; IPI with ADRB2 (occurs in plasma membrane) PMID:23291003; IPI with ADRB1 (occurs in plasma membrane) PMID:23291003; IPI with TSHR PMID:28298427; 3 more
- TXNRD3: enables, IPI with UniProtKB:A0A087WZT3 PMID:32296183; IPI with SNAP29 PMID:32296183; IPI with FHL2 PMID:32296183; IPI with ANKRD36B PMID:32296183; 4 more
- MINAR1: enables, IPI with NOTCH2 PMID:29329397; IPI with DEPTOR PMID:30080879; IPI with SEC23A PMID:32296183; IPI with TMEM201 PMID:32296183; 5 more
- ZNF618: enables, IPI with MID1 PMID:32296183; IPI with CSNK1D PMID:32296183; IPI with CSNK1E PMID:32296183; IPI with DPPA3 PMID:32296183; 7 more
- ZC3H8: enables, IPI with ICE1 PMID:23932780
- DLX1: enables, IPI with SMAD4 PMID:14671321
- AK8: enables, IPI with MCM7 PMID:25416956; IPI with MAP3K7CL PMID:25416956; IPI with RBM39 PMID:25416956; IPI with CCDC102B PMID:25416956; 25 more
- GPS1: enables, IPI with NOD1 PMID:17337451; IPI with COPS5 (occurs in cytoplasm) PMID:18850735; IPI with COPS5 (occurs in cytoplasm) PMID:19444310; IPI with COPS5 (occurs in cytoplasm) PMID:19615732; 10 more
- METTL13: enables, IPI with THAP1 PMID:21516116; IPI with SNRPA PMID:25416956; IPI with VPS52 PMID:25416956; IPI with SPRY2 PMID:29408807; 8 more
- AIRIM: enables, IPI with ZBED1 PMID:21516116; IPI with ZNF398 PMID:21516116; IPI with KIFC3 PMID:21516116; IPI with KRT13 PMID:25416956; 170 more
- UGT1A10 (UDP glucuronosyltransferase family 1 member A10): enables, IPI with PRKCD (part of xenobiotic catabolic process; part of toxin catabolic process) PMID:18556656
- MPDZ: enables, IPI with UniProtKB:Q9ERS5 PMID:11802782; IPI with PLEKHA1 PMID:11802782; IPI with CXADR PMID:15364909; IPI with ABCA1 PMID:16192269; 409 more
- DLG5: enables, IPI with UniProtKB:Q62312 PMID:23624079; IPI with UniProtKB:Q64729 PMID:23624079; IPI with MARK3, STK4, STK3 PMID:28087714; IPI with SCRIB PMID:28169360; 30 more
- MTERF4: enables, IPI with NSUN4 PMID:21531335; IPI with NSUN4 PMID:22949673; IPI with NSUN4 PMID:23022348; IPI with EMD PMID:32296183; 5 more
- NEIL1: enables, IPI with WRN PMID:17611195
- USP37: enables, IPI with FZR1 PMID:21596315; IPI with CDT1 PMID:27296872
- SLC12A8: enables, IPI with PAX6 PMID:32296183
- AMER1: enables, IPI with AXIN1 PMID:17510365; IPI with APC PMID:17510365; IPI with CTNNB1 PMID:17510365; IPI with SKP1 PMID:17510365; 14 more
- M1AP: enables, IPI with CRX PMID:16189514; IPI with TRIP13 PMID:25416956; IPI with GOLGA6L9 PMID:32296183; IPI with CRX PMID:32296183; 11 more
- SRSF12: enables, IPI with SRPK2 PMID:23602568; IPI with SRPK2 PMID:33961781
- LUZP1: enables, IPI with FLNA PMID:30990684; IPI with LIMA1 PMID:32496561; IPI with DAPK3 PMID:32707033; IPI with DAPK3 PMID:33961781; 4 more
- C5orf46: enables, IPI with TMBIM6 PMID:28514442; IPI with PEX12 PMID:32296183; IPI with SGTA PMID:32296183; IPI with TBXA2R PMID:32296183; 10 more
- ADAM32: enables, IPI with CLDN8 PMID:32296183
- TMEM161A: enables, IPI with GPR37 PMID:28298427
- CREB5: enables, IPI with SPRY2 PMID:25416956; IPI with SPRY1 PMID:25416956; IPI with RGS20 PMID:25416956; IPI with EFEMP2 PMID:25416956; 148 more
- MFRP (membrane frizzled-related protein): enables, IPI with C1QTNF5 (occurs in nucleus; occurs in cytoplasm) PMID:16600989; IPI with UniProtKB:Q8K479 PMID:17122143; IPI with C1QTNF5 PMID:17122143; IPI with C1QTNF5 PMID:24531000
- OR2G6: enables, IPI with CDK3 PMID:32296183
- CLTB: enables, IPI with HIP1 PMID:11889126; IPI with HIP1R PMID:11889126
- ISG15: enables, IPI with UBA7 PMID:16189514; IPI with USP18 PMID:16189514; IPI with PPM1B PMID:16872604; IPI with UBA7 PMID:17597759; 28 more
- FLII: enables, IPI with LRRFIP1 PMID:10366446; IPI with LRRFIP2 PMID:10366446; IPI with LRRFIP1 PMID:33961781; IPI with LRRFIP2 PMID:33961781; 1 more
- DHX34: enables, IPI with CASC3 PMID:25220460; IPI with EIF4A3 PMID:25220460; IPI with NCBP1 PMID:25220460; IPI with SMG6 PMID:25220460; 15 more
- RBM20: enables, IPI with LNX1 PMID:32296183; IPI with NTAQ1 PMID:32296183
- ARK2C: enables, IPI with SKI PMID:23610558
- BBS1: enables, IPI with CCDC28B PMID:16327777; IPI with PCM1 PMID:17574030; IPI with BBS9 PMID:17574030; IPI with BBS7 PMID:17574030; 37 more
- PPEF1: enables, IPI with AHCYL1 PMID:32814053; IPI with CALR PMID:32814053; IPI with DLST PMID:32814053; IPI with NEK7 PMID:32814053
- RHEBL1: enables, IPI with PRKAB2 PMID:24722188; IPI with PRKAB2 PMID:25416956; IPI with FHL3 PMID:25416956; IPI with APPL1 PMID:25416956; 4 more
- ATP11B: enables, IPI with CDC50A PMID:21914794; IPI with IFNA21 PMID:28514442; IPI with CDC50A PMID:31571211; IPI with IFNA21 PMID:33961781
- EDA: enables, IPI with EDAR PMID:11035039; IPI with EDA2R PMID:11039935; IPI with EDAR PMID:11039935; IPI with UniProtKB:Q8VHX2 PMID:11780064; 41 more
- TEX11: enables, IPI with CDKN1A PMID:16189514; IPI with HYI PMID:16189514; IPI with STMN2 PMID:16189514; IPI with BORCS8 PMID:16189514; 76 more
- DYNAP: enables, IPI with DCTN2 PMID:20978158; IPI with DCTN1 PMID:20978158
- KLHL17: enables, IPI with PRKN PMID:32814053; IPI with VHL PMID:32814053; IPI with ATXN1 PMID:32814053; IPI with TARDBP PMID:32814053
- FOXI1: enables, IPI with FAM168B PMID:32296183; IPI with VPS37C PMID:32296183; IPI with HGS PMID:32296183; IPI with JMJD7 PMID:32296183; 40 more
- SNTB2: enables, IPI with ATP2B2 PMID:12763866; IPI with ADRA1D PMID:16533813; IPI with ADRA1D PMID:18468998; IPI with PLEKHA2 PMID:19786618; 19 more
- SUGP1 (SURP and G-patch domain containing 1): enables, IPI with U2AF2 PMID:21988832; IPI with DHX15 PMID:22365833; IPI with U2AF2 PMID:22365833; IPI with RBM10 PMID:22365833; 6 more
- ZNF414: enables, IPI with TERF2IP PMID:21044950; IPI with GOLGA2 PMID:25416956; IPI with GOLGA2 PMID:31515488; IPI with GOLGA6L9 PMID:32296183; 50 more
- AVP: enables, IPI with PRKAB2 PMID:32296183; IPI with UniProtKB:P0DTC2, ACE2 PMID:33713620
- PPP1R2C: enables, IPI with PPP1CC PMID:32296183; IPI with PPP1CA PMID:32296183; IPI with PPP1CB PMID:32296183
- C9orf57: enables, IPI with PITX1 PMID:32296183; IPI with GPSM3 PMID:32296183
- HS2ST1: enables, IPI with GIPC1 PMID:32814053; IPI with KLK6 PMID:32814053
- RNF213: enables, IPI with TRIM27 PMID:25416956; IPI with TRIM23 PMID:25416956; IPI with REL PMID:25416956; IPI with GOLGA2 PMID:25416956; 3 more
- MLEC: enables, IPI with RPN1 (occurs in nucleus) PMID:30021884; IPI with RPN1 (occurs in nucleus) PMID:31831667; IPI with RPN1 (occurs in nucleus) PMID:35271311
- TLX1: enables, IPI with MEIS1 PMID:19559479; IPI with MEIS2 PMID:19559479; IPI with PBX1 PMID:19559479; IPI with PBX2 PMID:19559479; 2 more
- UQCRH: enables, IPI with ARL8A PMID:25416956; IPI with UniProtKB:Q96H71 PMID:25416956; IPI with RNF24 PMID:25416956; IPI with PRRG1 PMID:32296183; 3 more
- KLHL20: enables, IPI with PML (occurs in PML body) PMID:20389280; IPI with DAPK1 PMID:20389280; IPI with CUL3 PMID:20389280; IPI with CUL3 PMID:21145461; 50 more
- HORMAD2: enables, IPI with NSD2 PMID:32296183; IPI with PDLIM1 PMID:33961781
- ANKRD50: enables, IPI with UniProtKB:P29991-PRO_0000308465 PMID:21911577; IPI with VPS35 PMID:25278552; IPI with ZNF250 PMID:32296183; IPI with HIF1AN PMID:32296183
- BMP7: enables, IPI with FBN1 PMID:18339631; IPI with FBN2 PMID:18339631; IPI with UniProtKB:Q6PGN1 PMID:30097509; IPI with TRIM27 PMID:31515488; 15 more
- NEFH: enables, IPI with APP PMID:32814053; IPI with HSPD1 PMID:32814053
- TM4SF20: enables, IPI with VAMP3 PMID:32296183; IPI with NINJ2 PMID:32296183
- CAVIN2: enables, IPI with CAV1 PMID:19262564; IPI with CAVIN1 PMID:19525939; IPI with PLEK PMID:19722192; IPI with CAV1 PMID:24013648; 8 more
- UQCC1: enables, IPI with UQCC2 PMID:24385928; IPI with CRYAA PMID:32814053; IPI with ATN1 PMID:32814053; IPI with KLK6 PMID:32814053; 2 more
- HYPK: enables, IPI with HTT PMID:17500595; IPI with HTT PMID:17947297; IPI with NAA15 PMID:24981860; IPI with TXLNA PMID:25416956; 8 more
- OGDH: enables, IPI with HTT PMID:32814053; IPI with ATXN1 PMID:32814053
- ZBTB3: enables, IPI with SMYD1 PMID:32296183; IPI with MYO15B PMID:32296183; IPI with AP1M1 PMID:32296183
- DCP1B (decapping mRNA 1B): enables, IPI with DCP2 PMID:15231747; IPI with DCP2 PMID:16364915; IPI with EDC3 PMID:16364915; IPI with DCP1A PMID:16364915; 20 more
- ACBD7 (acyl-CoA binding domain containing 7): enables, IPI with MESD PMID:32296183; IPI with TEPSIN PMID:32296183
- PPP4R4: enables, IPI with PPP4C PMID:18715871; IPI with PPP4C PMID:27880917; IPI with PPP4C PMID:28514442; IPI with PPP4C PMID:33961781; 1 more
- PPP1R7: enables, IPI with PPP1CC PMID:23414517; IPI with PPP1CB PMID:23414517; IPI with PPP1CC PMID:24366813; IPI with USHBP1 PMID:25416956; 17 more
- TAPBPL: enables, IPI with HLA-A (occurs in endoplasmic reticulum) PMID:23401559; IPI with HLA-B PMID:26439010; IPI with HLA-A PMID:26869717; IPI with CYSRT1 PMID:32296183; 8 more
- SLC23A1: enables, IPI with NCK1 PMID:17474147; IPI with GRHPR (occurs in intracellular organelle) PMID:23599041; IPI with AHCYL1 PMID:25416956; IPI with KRTAP10-5 PMID:25416956; 40 more
- ACSS1 (acyl-CoA synthetase short chain family member 1): enables, IPI with SIRT3 PMID:16788062; IPI with SIRT3 PMID:19535340; IPI with VAC14 PMID:25416956; IPI with VAC14 PMID:32296183; 1 more
- PRDM1: enables, IPI with PIAS1 PMID:22555612; IPI with SUMO1 PMID:22555612; IPI with CBX4, PIAS1, PIAS2, PML PMID:28842558; IPI with LDB1 PMID:32417234; 3 more
- LIMD1: enables, IPI with RB1 PMID:15542589; IPI with SNAI1 PMID:18331720; IPI with LATS1 PMID:20303269; IPI with LATS2 PMID:20303269; 13 more
- SCAMP4: enables, IPI with CLDN7 PMID:32296183; IPI with EVI2B PMID:32296183; IPI with KCNJ6 PMID:32296183; IPI with BIK PMID:32296183; 13 more
- TNPO3: enables, IPI with RBM4 PMID:12628928; IPI with SLBP PMID:15829567; IPI with UniProtKB:P04585-PRO_0000042447 PMID:22872640; IPI with SRSF1 PMID:24449914; 19 more
- PIGU: enables, IPI with KASH5 PMID:32296183
- NT5C2: enables, IPI with FXR2 PMID:16189514; IPI with NUDT18 PMID:16189514; IPI with MOB3B PMID:16189514; IPI with NME7 PMID:16189514; 11 more
- PROKR2: enables, IPI with IGFBP5 PMID:32296183; IPI with GJA8 PMID:32296183; IPI with ADIPOQ PMID:32296183; IPI with FNDC9 PMID:32296183; 1 more
- GPX3: enables, IPI with UBQLN1 PMID:25416956
- OR7C1: enables, IPI with YJU2 PMID:28514442; IPI with YJU2 PMID:33961781
- RNF13: enables, IPI with UBE2N PMID:19690564; IPI with UBE2N PMID:25260751
- CNNM1: enables, IPI with PTP4A1 PMID:27880917; IPI with PTP4A2 PMID:28330616; IPI with PTP4A1 PMID:28330616; IPI with HSF2BP PMID:32296183; 5 more
- CACNA1A: enables, IPI with CABP1 PMID:11865310; IPI with MATN2 PMID:21078624; IPI with MEGF6 PMID:21078624; IPI with DNAJB5 PMID:21078624; 37 more
- SLC46A3: enables, IPI with CD79A PMID:32296183
- PRPF8 (pre-mRNA processing factor 8): enables, IPI with SNRNP200 (occurs in U5 snRNP) PMID:16723661; IPI with PRPF6 PMID:16723661; IPI with EFTUD2 (occurs in U5 snRNP) PMID:16723661; IPI with SF3A2 PMID:17332742; 42 more
- EXOC5: enables, IPI with TNPO2 PMID:21516116; IPI with BARD1 PMID:25416956; IPI with TNPO2 PMID:25416956; IPI with OAS1 PMID:25416956; 57 more
- ARMC2: enables, IPI with PYCARD PMID:24407287
- CUTC: enables, IPI with SDCBP PMID:25416956; IPI with BCL6 PMID:25416956; IPI with CEP76 PMID:25416956; IPI with SPG21 PMID:25416956; 14 more
- CNPY2: enables, IPI with MYLIP PMID:12826659; IPI with ADRA2C PMID:32296183
- C2CD2L: enables, IPI with SDCBP PMID:32296183; IPI with TMPRSS2 PMID:32296183; IPI with LEPROTL1 PMID:32296183; IPI with GJB1 PMID:32296183; 32 more
- TNFRSF10B: enables, IPI with TNFSF10 PMID:10549288; IPI with GSK3A PMID:18846110; IPI with GSK3B PMID:18846110; IPI with FADD, CASP8 PMID:18846110; 13 more
- TSSK4: enables, IPI with CREB1 PMID:15964553; IPI with CREB1 PMID:21988832; IPI with QRICH2 PMID:30683861
- MRPL52: enables, IPI with MRPL38 (occurs in nucleus) PMID:30021884; IPI with MRPL38 (occurs in nucleus) PMID:33961781
- CALCOCO2: enables, IPI with GEMIN4 PMID:12869526; IPI with LGALS8 PMID:16189514; IPI with PSMA1 PMID:16189514; IPI with SHC1 PMID:16189514; 205 more
- GNE: enables, IPI with ACTN1 PMID:18560563; IPI with SPRY2 PMID:25416956; IPI with KRTAP5-9 PMID:25416956; IPI with KRTAP10-5 PMID:25416956; 63 more
- POLR2J: enables, IPI with AATF PMID:10783144; IPI with POLR1C PMID:21988832; IPI with POLR1C PMID:25416956; IPI with VPS37C PMID:32296183; 9 more
- PKNOX2: enables, IPI with PBX1 PMID:20211142; IPI with UniProtKB:A0A1B0GWI1 PMID:32296183; IPI with VPS37C PMID:32296183; IPI with HGS PMID:32296183; 30 more
- SLC16A7: enables, IPI with SNTA1 PMID:30126976; IPI with SNTB1 PMID:30126976; IPI with SCRIB PMID:30126976; IPI with GPR25 PMID:32296183; 35 more
- RERG: enables, IPI with ARHGEF17 PMID:28514442; IPI with ARHGEF17 PMID:33961781
- HNRNPCL2: enables, IPI with TRIP11 (occurs in nucleus) PMID:30021884; IPI with RALY (occurs in nucleus) PMID:30021884; IPI with HNRNPCL1 PMID:32296183; IPI with PPP1R37 PMID:32296183; 8 more
- MOG: enables, IPI with STRIT1 PMID:32296183; IPI with HTT PMID:32814053
- ALOX5AP: enables, IPI with ALOX5 PMID:19233132; IPI with LTC4S PMID:19233132; IPI with TMEM120B PMID:32296183; IPI with GPR42 PMID:32296183; 5 more
- XKR7: enables, IPI with MPDZ PMID:36115835; IPI with DLG4 PMID:36115835; IPI with TJP1 PMID:36115835; IPI with DLG1 PMID:36115835; 14 more
- CRYBB3: enables, IPI with CRYBA1 PMID:25416956; IPI with MAJIN PMID:28514442; IPI with CRYBA1 PMID:32296183; IPI with DOK6 PMID:32296183; 6 more
- SMN1: enables, IPI with GEMIN2 PMID:10500148; IPI with SNRPB PMID:10500148; IPI with SNRPE PMID:10500148; IPI with SNRPD1 PMID:10500148; 137 more
- TACC3: enables, IPI with CKAP5 PMID:20360068; IPI with CLTA PMID:21297582; IPI with CKAP5 PMID:21297582; IPI with VPS37C PMID:25416956; 30 more
- AKR7A2: enables, IPI with AKR7A3 PMID:16189514; IPI with AKR7A3 PMID:28514442; IPI with CYGB PMID:28536627; IPI with AKR7A3 PMID:31515488; 7 more
- UBA6: enables, IPI with UBD PMID:17889673; IPI with HMBOX1 PMID:25416956; IPI with UBD PMID:25422469
- OIT3 (oncoprotein induced transcript 3): enables, IPI with MEOX2 PMID:25416956; IPI with OTX1 PMID:32296183; IPI with HOXA1 PMID:32296183; IPI with VAC14 PMID:32296183; 7 more
- MYEOV: enables, IPI with CNN1 PMID:28514442; IPI with DAZAP2 PMID:32296183; IPI with TRIP13 PMID:32296183; IPI with OPTN PMID:32814053; 1 more
- CLEC12A: enables, IPI with CLEC1A PMID:32296183
- AKAP3: enables, IPI with PRKAR2A PMID:11278869; IPI with ROPN1B PMID:11278869; IPI with SPA17 PMID:15257753; IPI with ROPN1L PMID:18421703; 2 more
- PCMTD2: enables, IPI with ACSL6 PMID:32296183; IPI with UniProtKB:A0A6Q8PF08 PMID:32814053; IPI with UniProtKB:G5E9A7 PMID:32814053; IPI with HTRA2 PMID:32814053; 11 more
- AKTIP: enables, IPI with HOOK2 PMID:16189514; IPI with HOOK3 PMID:18799622; IPI with FHIP1B PMID:18799622; IPI with HOOK2 PMID:18799622; 20 more
- UTP18: enables, IPI with PWP2 (occurs in nucleus) PMID:30021884; IPI with PWP2 (occurs in nucleus) PMID:33961781
- RP2: enables, IPI with ARL3 PMID:11847227; IPI with UniProtKB:Q9WUL7 PMID:16472755; IPI with UniProtKB:Q9WUL7 PMID:18376416; IPI with UniProtKB:Q9WUL7 PMID:26455799; 1 more
- ATP11C: enables, IPI with CDC50A PMID:21914794; IPI with CDC50A PMID:31571211; IPI with CDC50A PMID:33961781
- CRYBA2: enables, IPI with TRIP13 PMID:19060904; IPI with PIK3R3 PMID:25814554; IPI with CYSRT1 PMID:32296183; IPI with ARID5A PMID:32296183; 24 more
- GLRX2: enables, IPI with DCXR PMID:32296183; IPI with ELF5 PMID:32296183
- PSG7: enables, IPI with DSCAM PMID:32822567; IPI with DCC PMID:32822567
- CDKN1C: enables, IPI with MCM7 PMID:16289477; IPI with FBXL12 PMID:18660753; IPI with NPAT PMID:19170105; IPI with PCNA PMID:22634751; 3 more
- ADGRF5: enables, IPI with SEC13 PMID:32296183; IPI with NFYC PMID:32296183; IPI with FNDC3B PMID:32296183; IPI with CABP2 PMID:32296183
- WDR49: enables, IPI with ARHGAP17 PMID:28514442; IPI with ARHGAP17 PMID:33961781
- KRTAP17-1: enables, IPI with LCE2B PMID:32296183; IPI with PRKAB2 PMID:32296183; IPI with WNT11 PMID:32296183; IPI with PRM2 PMID:32296183; 41 more
- OAS2: enables, IPI with CLK3 PMID:25416956; IPI with CLK3 PMID:31515488; IPI with CLK3 PMID:32296183; IPI with FBXO17 PMID:32296183
- SARM1: enables, IPI with TICAM2 PMID:17258210; IPI with MYD88 (occurs in mitochondrion) PMID:17258210; IPI with TICAM2 PMID:26592460; IPI with MYD88 (occurs in mitochondrion) PMID:26592460
- ZNF547: enables, IPI with POLR1C PMID:32296183; IPI with ZNF250 PMID:32296183; IPI with ZNF417 PMID:32296183; IPI with PCSK5 PMID:32296183; 6 more
- KRTAP4-2: enables, IPI with PLSCR1 PMID:25416956; IPI with ZBTB24 PMID:25416956; IPI with SPRY1 PMID:25416956; IPI with PRKAB2 PMID:25416956; 141 more
- ATP6V1B1: enables, IPI with DNALI1 PMID:32814053; IPI with KLF11 PMID:32814053; IPI with KIF1B PMID:32814053; IPI with DNAJB6 PMID:32814053; 7 more
- USP10: enables, IPI with CFTR PMID:19398555; IPI with G3BP1 (occurs in early endosome) PMID:19615732; IPI with G3BP2 (occurs in cytoplasmic stress granule) PMID:19615732; IPI with CFTR PMID:21455491; 37 more
- KCNRG: enables, IPI with KCNA4 PMID:19968958; IPI with KCNA1 PMID:19968958; IPI with RFPL4A PMID:32296183
- MYOC: enables, IPI with MYL2 (occurs in perinuclear region of cytoplasm; occurs in stress fiber) PMID:11773029; IPI with OLFM3 PMID:12019210; IPI with WIF1 PMID:19188438; IPI with SPARC PMID:20926826; 5 more
- TMEM18: enables, IPI with RETREG3 PMID:32296183; IPI with REEP4 PMID:32296183
- TRIM10: enables, IPI with PSMA1 PMID:25416956; IPI with TTC23 PMID:25416956; IPI with ZNF148 PMID:25416956; IPI with TRIM44 PMID:28514442; 10 more
- TTC19: enables, IPI with ATXN1 PMID:16713569; IPI with ZFYVE26 PMID:20208530; IPI with CHMP4B PMID:20208530; IPI with TCAP PMID:23414517; 48 more
- XAB2: enables, IPI with XPA PMID:10944529; IPI with POLR2A PMID:10944529; IPI with ERCC6 PMID:10944529; IPI with ERCC8 PMID:10944529; 20 more
- SH3TC2: enables, IPI with RAB11A PMID:20826437
- SNX32 (sorting nexin 32): enables, IPI with SNX1 PMID:21516116; IPI with SNX1 PMID:25416956; IPI with SNX2 PMID:28514442; IPI with SNX1 PMID:28514442; 15 more
- KRTAP12-4: enables, IPI with VENTX PMID:25416956; IPI with OTX1 PMID:25416956; IPI with HOXA1 PMID:25416956; IPI with MEOX2 PMID:25416956; 46 more
- ACBD6: enables, IPI with NMT2 PMID:26621918; IPI with NMT1 PMID:26621918; IPI with NMT2 PMID:32296183; IPI with NMT1 PMID:32296183; 4 more
- FZD1: enables, IPI with SFRP1 PMID:19277043; IPI with UniProtKB:P18177-PRO_0000072636 PMID:27680706; IPI with MPDZ PMID:36115835; IPI with DLG4 PMID:36115835; 14 more
- CCNK (cyclin K): enables, IPI with RBPMS PMID:16189514; IPI with ATXN1 PMID:16713569; IPI with BHLHE40 PMID:25416956; IPI with NDC80 PMID:25416956; 30 more
- SPRR2A: enables, IPI with SRC PMID:18155796
- RHBDL1: enables, IPI with UniProtKB:A5PKU2 PMID:32296183; IPI with ABHD16A PMID:32296183; IPI with APOD PMID:32296183; IPI with COMT PMID:32296183; 8 more
- ZBTB44: enables, IPI with GLRX3 PMID:25416956; IPI with RAD23A PMID:25416956; IPI with PSMA6 PMID:25416956; IPI with FAM124A PMID:25416956; 7 more
- MARK4: enables, IPI with TUBG1 (occurs in tubulin complex) PMID:14594945; IPI with TUBG1 (occurs in tubulin complex) PMID:14676191; IPI with PRKCI PMID:14676191; IPI with CDC42 PMID:14676191; 12 more
- SRRM2: enables, IPI with HINFP PMID:17577209; IPI with SRSF4 PMID:22365833; IPI with SNIP1 PMID:22365833; IPI with NUAK1 PMID:25852190; 5 more
- FGF3: enables, IPI with RPS2 PMID:16263090
- KIF3A: enables, IPI with KIFAP3 PMID:16298999; IPI with KIFAP3 (occurs in spindle microtubule; occurs in centrosome) PMID:16298999; IPI with DISC1 PMID:17043677; IPI with AP3B1 PMID:19934039; 12 more
- VMA21: enables, IPI with ATP6AP2 PMID:29127204; IPI with SCD PMID:32296183; IPI with CDIPT PMID:32296183; IPI with YIF1A PMID:32296183; 25 more
- KRTAP12-2 (keratin associated protein 12-2): enables, IPI with VENTX PMID:25416956; IPI with KRTAP5-9 PMID:25416956; IPI with OTX1 PMID:25416956; IPI with HOXA1 PMID:25416956; 124 more
- SFRP1: enables, IPI with FZD6 PMID:10347172; IPI with TMEM86B PMID:32296183
- SSX2IP: enables, IPI with UniProtKB:Q16385 (occurs in nuclear speck) PMID:12007189; IPI with ZGPAT PMID:21516116; IPI with CCNH PMID:21988832; IPI with UniProtKB:P03410 PMID:22458338; 112 more
- ZNF366: enables, IPI with ESR1 PMID:17085477; IPI with NRIP1 PMID:17085477; IPI with CTBP1 PMID:17085477; IPI with PSMA3 PMID:25416956; 29 more
- CCDC138: enables, IPI with UniProtKB:A0A087WZT3 PMID:32296183; IPI with PKN1 PMID:32296183; IPI with CDC37 PMID:32296183; IPI with UniProtKB:Q4G0R1 PMID:32296183; 6 more
- IGHM: enables, IPI with FCMR PMID:36949194
- SREK1IP1: enables, IPI with SDCBP PMID:25416956; IPI with NME1 PMID:25416956; IPI with RBM39 PMID:25416956; IPI with PPCDC PMID:25416956; 27 more
- MARCKSL1: enables, IPI with LOXL2 PMID:24863880
- HIKESHI: enables, IPI with ABLIM3 PMID:32296183; IPI with OTX2 PMID:32296183
- SYVN1: enables, IPI with GPR37 PMID:17059562; IPI with TP53 PMID:17170702; IPI with OS9 PMID:18264092; IPI with ERLEC1 PMID:18264092; 26 more
- DAPK3: enables, IPI with PPP1R12A PMID:15292222; IPI with TCP10L (occurs in nucleus) PMID:15910542; IPI with UniProtKB:Q10728 PMID:17126281; IPI with NLK PMID:21454679; 5 more
- CTSL: enables, IPI with SERPINB13 PMID:12504904; IPI with SERPINB13 PMID:12809493; IPI with UniProtKB:G5EFH4 PMID:17889653; IPI with CST7 PMID:22365146; 8 more
- CLK4: enables, IPI with KPNA1 PMID:25416956; IPI with KRTAP10-7 PMID:25416956; IPI with KRTAP10-8 PMID:25416956; IPI with KRTAP10-9 PMID:25416956; 3 more
- ACMSD: enables, IPI with MAGEA11 PMID:25416956; IPI with USHBP1 PMID:32296183; IPI with GPSM3 PMID:32296183
- TLR10: enables, IPI with TLR2 PMID:15728506; IPI with TLR1 PMID:15728506; IPI with TLR2 PMID:23155421; IPI with TLR1 PMID:23155421; 2 more
- AIMP1: enables, IPI with ATP5F1A PMID:11741979; IPI with UniProtKB:P04591-PRO_0000038593 PMID:22190034; IPI with TARS3 PMID:24312579; IPI with AIMP2 PMID:25416956; 7 more
- ACE: enables, IPI with MYH9 PMID:16186248; IPI with ITGB1 PMID:22523556
- CD300A: enables, IPI with PTPN6 (occurs in natural killer cell) PMID:10540326; IPI with PTPN11 (occurs in natural killer cell) PMID:10540326; IPI with PTPN6 (occurs in eosinophil) PMID:16254138; IPI with PTPN11 PMID:16254138; 10 more
- ERICH3 (glutamate rich 3): enables, IPI with KLK6 PMID:32814053
- PLPP5: enables, IPI with CTXN3 PMID:32296183; IPI with SLC29A2 PMID:32296183
- ATP6V0D1: enables, IPI with ATXN1 PMID:16713569; IPI with ATP6V1F PMID:18752060; IPI with ATP6V1D PMID:18752060; IPI with ATP6AP2 PMID:20093472; 7 more
- QNG1: enables, IPI with UniProtKB:Q6FHY5 PMID:32296183
- RRAS: enables, IPI with NCK1 PMID:17474147; IPI with PLXNB1 PMID:19843518; IPI with RAP1GDS1 PMID:32296183
- PRKRA: enables, IPI with TARBP2 PMID:16424907; IPI with AGO2 PMID:16424907; IPI with DICER1 PMID:16424907; IPI with EIF2AK2 PMID:16785445; 47 more
- CTR9: enables, IPI with CDC73 PMID:15923622; IPI with CDC73 PMID:16024656; IPI with PAF1 PMID:16024656; IPI with SKIC8 PMID:16024656; 19 more
- RSPH1 (radial spoke head component 1): enables, IPI with MORN3 PMID:25416956; IPI with MORN3 PMID:31515488; IPI with MORN3 PMID:32296183
- MMP24: enables, IPI with MPDZ PMID:36115835; IPI with DLG4 PMID:36115835; IPI with TJP1 PMID:36115835; IPI with DLG1 PMID:36115835; 11 more
- CRACR2A: enables, IPI with STIM1 PMID:20418871; IPI with ORAI1 PMID:20418871; IPI with ORAI2 PMID:20418871; IPI with ORAI3 PMID:20418871; 43 more
- CGB3: enables, IPI with CGA PMID:31467278; IPI with SMCP PMID:32296183; IPI with CGA PMID:7922031
- EPB42: enables, IPI with SPINK7 PMID:12646258; IPI with SPINK7 PMID:12970870; IPI with KLK6 PMID:32814053
- MIB1: enables, IPI with UniProtKB:Q9QYP6 PMID:21903422; IPI with TBK1 PMID:21903422; IPI with PCM1 PMID:26638075; IPI with GABARAP PMID:28712572; 5 more
- LDLRAD4: enables, IPI with PMEPA1 PMID:24627487; IPI with GET3 PMID:32296183; IPI with SGTA PMID:32296183; IPI with ZDHHC22 PMID:32296183; 3 more
- GPA33: enables, IPI with POT1 PMID:21044950; IPI with UPK2 PMID:32296183; IPI with ENTPD3 PMID:32296183; IPI with NSG1 PMID:32296183; 4 more
- AAAS (aladin WD repeat nucleoporin): enables, IPI with PGRMC2 PMID:27754849; IPI with PR:Q3TUD9 (has input PR:Q3TUD9) PMID:28811369
- PDIK1L: enables, IPI with HSP90AB1 PMID:22939624; IPI with CDC37 PMID:25036637; IPI with C1orf174 PMID:25416956; IPI with HSP90AB1 PMID:28514442; 16 more
- UBIAD1: enables, IPI with HMGCR PMID:23169578; IPI with SOAT1 PMID:23169578; IPI with HRAS (occurs in Golgi apparatus) PMID:30518913; IPI with MGST3 PMID:32296183; 36 more
- CD81: enables, IPI with UniProtKB:P27958-PRO_0000037570 PMID:10400713; IPI with IGSF8 PMID:11504738; IPI with UniProtKB:P27958-PRO_0000037570 PMID:12522210; IPI with UniProtKB:P27958-PRO_0000037570 PMID:12604806; 49 more
- CST3: enables, IPI with CTSH PMID:15127951; IPI with UniProtKB:P98158 PMID:17462596; IPI with LGMN PMID:25630877; IPI with APP PMID:32814053
- COX6B2: enables, IPI with FRMD6 PMID:25416956; IPI with PROP1 PMID:32296183
- FOXD3: enables, IPI with POU5F1 PMID:11891324
- ICOS: enables, IPI with ICOSLG PMID:11956294; IPI with ICOSLG PMID:16951355; IPI with PIK3R1 PMID:18641334; IPI with PIK3R1 PMID:27135603; 3 more
- APOBEC3G: enables, IPI with UniProtKB:P69723 PMID:14528301; IPI with UniProtKB:P69723 PMID:15152192; IPI with EIF4E PMID:16699599; IPI with DDX6 PMID:16699599; 10 more
- ZEB2: enables, IPI with MTA2 PMID:26028330; IPI with MTA1 PMID:26028330; IPI with EHMT2 PMID:26028330
- TASOR: enables, IPI with MPHOSPH8 PMID:26022416; IPI with MPHOSPH8, MORC2 PMID:28581500
- IGLL1 (immunoglobulin lambda like polypeptide 1): enables, IPI with UniProtKB:Q2GHU2 PMID:19273555; IPI with FAM25A PMID:32296183; IPI with UBQLN2 PMID:32296183
- NDUFB10: enables, IPI with TOMM20 PMID:14557246; IPI with TOMM22 PMID:14557246; IPI with HTT PMID:17500595; IPI with FAM9B PMID:25416956; 8 more
- NME2: enables, IPI with ITGB1BP1 PMID:11919189; IPI with ITGB1BP1 (occurs in ruffle) PMID:11919189; IPI with NME3 PMID:16169070; IPI with NME1 PMID:17314099; 9 more
- TTC7A: enables, IPI with UBR5 PMID:24417819; IPI with UBR5 PMID:33122718
- NAT8: enables, IPI with BACE1 PMID:19011241; IPI with PROM1 PMID:24556617; IPI with ATP6V0E1 PMID:32296183; IPI with FFAR2 PMID:32296183; 23 more
- RCL1: enables, IPI with GOLGA2 PMID:32296183; IPI with BMS1 PMID:33961781; IPI with BMS1 PMID:35271311; IPI with BMS1 PMID:40205054
- RAB1B: enables, IPI with RUSC2 PMID:15796781; IPI with OCRL PMID:21378754; IPI with UniProtKB:Q5ZWZ3 PMID:22011575; IPI with OCRL PMID:25107275; 7 more
- MS4A13: enables, IPI with EREG PMID:32296183; IPI with ATP6V0E1 PMID:32296183; IPI with FFAR2 PMID:32296183; IPI with RAMP1 PMID:32296183; 56 more
- HRK: enables, IPI with BCL2L1 PMID:14596824; IPI with C1QBP PMID:15031724; IPI with BCL2L1 PMID:15031724; IPI with BCL2L1 PMID:15694340
- PINK1: enables, IPI with PARK7 PMID:16632486; IPI with TRAP1 PMID:17579517; IPI with PRKN PMID:19229105; IPI with PARK7 PMID:19229105; 30 more
- ZWILCH: enables, IPI with ZW10 PMID:12686595; IPI with KNTC1 PMID:12686595; IPI with KNTC1 PMID:20462495
- CPT1C (carnitine palmitoyltransferase 1C): enables, IPI with ATL1 PMID:25751282
- BTG4: enables, IPI with CNOT7 PMID:32502391
- TNFSF8: enables, IPI with BMP10 PMID:32296183; IPI with CXCL9 PMID:32296183; IPI with TNFRSF8 PMID:32822567; IPI with TNFRSF8 PMID:35922511
- CACNA1B: enables, IPI with RIMS1 PMID:11438518; IPI with UniProtKB:P20650 PMID:15728831; IPI with RXRB PMID:20195357
- CST4: enables, IPI with UBQLN2 PMID:32296183
- FKBP7: enables, IPI with UniProtKB:P27958-PRO_0000037566 PMID:15846844; IPI with SGTA PMID:25416956; IPI with PEX19 PMID:25416956; IPI with TMEM120B PMID:32296183; 69 more
- IFNAR2: enables, IPI with RACK1 PMID:11046044; IPI with JAK1 PMID:16710296; IPI with USP18 PMID:16710296; IPI with STAT2 PMID:17923090; 9 more
- AURKB: enables, IPI with RACGAP1 PMID:12689593; IPI with TACC1 PMID:15064709; IPI with SEPTIN1 (occurs in midbody) PMID:16179162; IPI with INCENP PMID:16239925; 55 more
- DUSP18: enables, IPI with INSR PMID:28065597; IPI with JPH3 PMID:32814053
- CD200R1: enables, IPI with CD200 PMID:21982860; IPI with SFTPC PMID:32296183; IPI with PTCH1 PMID:32296183; IPI with ADIPOQ PMID:32296183; 7 more
- CDH16: enables, IPI with KLK6 PMID:32814053
- HNRNPF: enables, IPI with AGO2 PMID:17932509; IPI with AGO1 PMID:17932509; IPI with RBFOX2 PMID:22365833; IPI with HNRNPUL1 PMID:22365833; 68 more
- H2BC12: enables, IPI with SMARCB1 PMID:31759698; IPI with UniProtKB:Q9QR71 PMID:31759698
- P2RY8 (P2Y receptor family member 8): enables, IPI with RAMP1 (occurs in plasma membrane) PMID:39083597; IPI with RAMP2 (occurs in plasma membrane) PMID:39083597; IPI with RAMP3 (occurs in plasma membrane) PMID:39083597
